# hsa-miR-4707-3p

Organism: Homo sapiens
Source: Enrichr library TargetScan microRNA 2017
Set type: predicted targets of a microRNA
Resource: http://www.targetscan.org/

Genes (1145):
PIP5K1C PTGR2 MCMDC2 AGO4 GAA ADGRL1 TRAPPC14 FBXL20 PLXND1 GEMIN8 VSTM4 RBBP5 PANX2 NGFR CYGB MLLT1 LPCAT1 MKI67 ECE1 MICAL3 SPEG SYT12 YIPF5 APOL1 CHRM1
TXNDC15 DUSP8 SSC5D HMG20B C3orf62 UNKL CBFA2T2 ST3GAL2 GID4 CYP20A1 MRPL30 SCRT1 LYNX1 ZNF853 IPCEF1 SLC25A10 ZMIZ1 NANOS1 IER5L EFNA3 CLUH KIF14 AQP1 TULP1 EHD3
EEIG1 SLC7A14 PAX5 GTF3C2 CCDC191 RCC2 IL21R DELE1 SRSF12 BBC3 FZR1 SLC12A6 SLC32A1 FBXL18 SIK2 CD33 SOHLH1 DDB1 ZNF461 KIF1B RBFOX3 PEX5 ZBTB34 PCDHGA9 TMEM127
CACNG8 NTN1 TMEM51 ZNRF1 UBE2G2 SEPTIN8 ZNF787 SGTB STK11 REXO1 PRDM16 NXPH3 MAFB PPAN-P2RY11 TLCD2 ETV6 ING5 PADI3 INSR SSTR1 IGF2R FAAP100 CSNK1G2 SLC17A9 OLFML2A
ANK1 PODXL2 SLC7A11 SYT7 TRAF3 MAPKBP1 LRPPRC SNRPD3 ATXN1 SRRM3 GRB10 PNKD MYOD1 AOC2 RPP14 CRACR2B ANKRD54 CFD MINDY2 ZNFX1 ACSL6 OTULINL AKAP8L TOLLIP CYP27C1
PCDHGA4 NRARP PIK3C2A OLIG3 SDK2 TRIP13 ARX IFITM10 SLC25A22 TMED1 MAFG FAM89B BCDIN3D KDM2B CABP4 SLX9 NT5C DCLK2 SLCO4A1 IPO9 DIPK2B DSTYK ZNF91 CDH24 TMEM95
CDON KCNQ2 CC2D1A MARVELD3 SLC5A9 SETD1B TAF1 CEBPB TNFRSF1A NDUFA10 ACSBG1 PCGF3 H1-0 SGK3 CRPPA PNCK GSR LRRC37A3 TTC7A SOX11 GPR155 TMEM240 ZNF276 STEEP1 CTBP2
PRELP TTLL10 C1QTNF4 RUNDC1 FLT4 THAP3 SLC29A2 C1QTNF8 ATXN3 TPSD1 C1orf159 PMF1 C10orf55 FADS2 CFAP300 GPR108 MYO1F CEACAM5 METTL2A ZDHHC3 KLHL3 RNF40 PCDHGB2 SHISA9 DDX19A
C8orf44-SGK3 EMILIN2 COXFA4L2 RASSF6 HEATR5A HMX1 MFN2 NKPD1 OAF POU3F2 GRHL2 ZNF829 CHMP4B UQCRB LIMS1 ANAPC16 ZFP14 TNRC6B FBXL9P EFS ZNF555 ZBP1 FAIM2 PDCD1 SLC2A3
OPN4 PARP11 DNAJC22 RNF14 MIGA1 SLC43A2 SORCS2 CAMKK1 PRKCI NATD1 DNAJC18 MCAM CAVIN3 LMX1B HES2 IRGQ KANSL1 CIMAP1D TSKU GPRC5C NRG3 LGALS7B PPP1R3B ZNF696 KBTBD11
PPARGC1A ZCCHC24 PCYT2 MLC1 CRTC1 ZNF219 KLHL42 RGS11 SHANK2 PPP1R16A MSANTD1 NACC2 KNDC1 CAVIN2 CCNE1 CAMK2B FRMD8 STN1 P2RX7 SHOX2 TINAGL1 MYPN OPTC ATXN7L3 MMP25
CERS1 MTMR9 ASPNAT PYGB SNAPC2 RGS3 CPT1A TSPAN9 LNPK NME3 LILRB1 C11orf24 RPRM NAIP RAE1 DAB2IP SARM1 ZNF362 DRP2 HM13 RBL1 WDR82 DDTL PCDHGA7 ADD2
EIF3B CYB561D1 IDS LHX1 ARHGEF37 PHF13 CSNK1G1 POLH PPARA FLG2 URGCP NOL12 SPTLC2 ZBTB7B ADGRD1 CES3 TEP1 PSMF1 SLC6A7 CLPTM1L GGT6 IGSF9B MTRFR C1QC SPI1
GRIP2 CAPN15 SLC28A2 PLEKHG5 C2CD4C PIP4K2B KIAA1755 PYCR3 TBC1D22B TOR4A CUX1 PCDHGC3 NDEL1 CHAF1A VAX1 ENGASE FADS3 GRK3 MIX23 QSOX2 WWC1 CSK FAAP20 ZYG11B UBTD1
AACS DHODH SBF1 RNF149 SRC TMEM38A RTL6 KCNAB2 PCDH11Y ADAR CRAMP1 PCDHGC4 RSL1D1 L1TD1 ZER1 CCDC85C PCDHGB7 CELSR1 CTH YME1L1 CORT DPY19L4 YIPF2 SLCO3A1 CHMP6
SHE TLX3 IGF1R LGI3 BHMT2 ESPNL RNF224 KLHL6 UBIAD1 P2RY11 PNPT1 GJC1 CAMK2N2 LASP1 NBPF15 METTL2B GNB1L VWA1 TAMALIN SPTB ADRA2A GNA15 ITGAL TTPAL SUGP2
UNC5CL SPN AARD TMEM200B KIAA0319L TMIE SLC38A12 AQP10 FAM131A DOCK8-AS1 ZNF557 PLCG1 TRIM74 MGAT4A SOCS4 RGS6 INF2 NHERF2 UNC5B MED6 ARFIP2 MB ZNF440 CDS2 HOXA3
PLA2G4E SLC26A4 TFDP2 VPS37B DUXA OSM SBK1 TMPRSS7 GALNT4 ABCB5 AARS2 AP3M2 ANKRD12 MRPL52 TADA2B RAB11FIP5 ZC3H4 VPS11 MATN1 CLASP1 CNGB1 TSPYL5 PACS1 SIK1 C8orf82
SNAPC4 SLC14A2 CHRNB1 ABL2 SLC11A1 TONSL ADM5 AFAP1 FKBP14 ARMC10 SMU1 NFX1 AGFG2 ARHGAP39 ARHGAP17 SLC16A12 PMEPA1 LDLR GPR107 KMT2D CHURC1-FNTB HAAO LRFN1 HES5 GPD1
TMEM50B BRIP1 SYPL2 L1CAM GRAP FZD3 DNAJC5 LCMT1 CCM2 ENTPD4 CRTC3 MCUR1 SKI AIPL1 MLLT6 FOXP1 CBARP GAPDHS DHX33 RGS14 NALF2 H1-7 RPL28 RPS6KA1 ANGPT2
PTBP1 FNTB E2F2 AQP5 ST3GAL1 SNAPC1 MCF2L HAUS2 ITPRIP NYAP1 MYADML2 NDRG2 ULK1 GPRIN1 GPR55 C20orf203 GDPD1 LILRA6 VSIG8 CCND1 PROM1 FAM193A ZNF275 COPRS ADD1
KLF13 DAAM2 GAS2L1 PIGM JAKMIP3 ARIH2OS ZFP41 PDE7A SMG1 DNM2 PI4KB NUGGC MYADM ELAPOR1 SAMD4B KCNH6 COL12A1 ZNF791 STK35 SPECC1L COMMD9 BIN3 NPTXR RNF216 IL18
PLIN3 LYRM7 RELT AP3S2 STEAP3 SZRD1 OLFML3 DSCAM DNAAF10 SMCR8 TPM3 GUCA1B UBE2I PTPN14 DHX35 IRX4 NR1I2 SYNPO2L VHL ZNF764 BRD3 GTF2H5 CD247 KRIT1 CALN1
GNAL CCBE1 TTYH3 SUN2 ATM MRPL57 ABCC5 CLEC11A RRP7A HCN2 GGA1 ELFN2 C19orf47 USP40 MAP3K9 DMAC2L NOB1 TRIM67 PCTP ATF5 SLC6A8 PLEKHB2 MYO1D DDX51 CTDP1
GNL1 KLHL18 ANAPC2 CNTFR TTLL12 UVRAG EXTL1 RAB43 CHD4 TMEM139 TAF1A BTBD9 LONRF2 TRUB2 FANCA NRXN2 PHF2 SYVN1 HIC2 ZNF784 NKX2-3 SEMA3E CBX4 OSR1 PNMA8B
PTPN2 UGGT1 GLMP PDXK GJD3 APOBEC3A PITPNM3 MAGEA11 PRXL2B PDE11A LGALS7 UBE2J2 ALG1 ERC2 BAG1 NMT1 RAX2 ARHGAP26 FBXL19 PCDHGA6 DNAJC21 IRF1 TM4SF20 RALGAPA2 SUSD2
FOXL2NB ARHGDIA EXOSC2 KRTAP10-2 AK3 LMNTD2 ICMT PEX13 PPP2R5B SCN4A YIF1B ZNF319 SAMD7 SEC11A PAIP2B FRMD4A VCF1 LAIR1 AGAP3 CXorf38 PCDHGC5 CCDC170 EI24 PABPC1L2B SLC4A1
MED22 LRRTM1 MANBAL ZNF526 METTL15 HRCT1 RNF166 SLC14A1 FURIN OLAH DNAJB12 MOB3B SPTBN4 CD99L2 RNF122 RIMS1 PRR11 ARFGAP1 C17orf75 EYA3 C2orf68 MATK PCDHGA3 MROH6 LRP1
BORCS7 HPN DOT1L PCDHGA12 RGS19 RAPGEF3 PCDHGB5 QRFPR LFNG MED26 FGD1 CACNA1H MBD1 ABCB9 PCDH11X CPM SPRY4 CYS1 RPRML NXPE3 ZBTB8A MSRB1 SPRYD7 ELAVL1 ADARB1
CEP135 CFLAR EPB41L5 FBXO6 TBC1D15 SLC25A34 VPS53 SLC25A15 ZNF865 PCDHGB4 WNT5B GINS4 PCDHGA11 C5orf24 ISG20L2 FASN KDM4B METTL21A BRF1 MACC1 IVD ORAI2 PRKX SP8 PLEKHA2
RNF125 WDR25 NBEAL2 SLC37A2 KIF13B SNX30 DIS3L HOXA9 TRIM14 MAPK8IP3 GGPS1 SLIT1 SLC44A4 STK10 TNS1 BOK TMEM184A CDCA5 EFNA2 RAB3IP PDE4C PIK3R5 CNTLN ELMOD1 BRD4
ATP6V0E2 ACSS1 KSR1 DAP3 SHROOM1 PHLDA2 CARD10 CIAO1 FSD1 ADM2 KSR2 DUSP4 OTUD6A POC1B-GALNT4 TNFSF15 DFFA OGFR AGAP2 TOM1L2 ASIP SDHAF1 GSTM3 FBLIM1 CCDC97 TAL1
PLXNA1 MR1 PPARGC1B ACAD10 H6PD TMEM121 LRP2BP SWI5 LRPAP1 TIGAR SCAMP1 ZNF517 LPP JUND GPT2 GATD1 CD164L2 SZT2 SEPTIN5 WDR17 MYL9 AEN NFIC ARL4C SPTY2D1
ZNF697 C3orf52 PPM1F SOST NEK8 JAG1 SRSF10 SH3PXD2A BAIAP2 TMCC2 PCDHGA1 DDA1 TSGA13 DENND3 CHST3 ZSCAN22 TSSK1B MIMS2 DGAT1 MVB12B HLA-DPB1 RAB11FIP2 AXIN1 SLC6A1 ARPC4
KPNA6 SERPINA4 FOXE3 GRAMD2A TRIM73 MYOM3 LTBP2 SCN2B SLC9A8 PCDHGA5 SLC12A7 USP24 LIMD2 IL13RA1 PLCB3 NBL1 BCL2 GATA2 ATXN1L PACSIN2 ANXA6 RNF222 ISY1 DLGAP4 GPR161
ABHD8 COL26A1 PHAX CEP104 ADRA1D SNAPC3 NFIX BBS1 GNG7 SAMD14 MOG PITX1 TIMELESS SEMA6C NCBP1 NECTIN4 MON1A CYB561 PTK6 CLEC4M PTPRN TCERG1L CHMP1A MARK2 VASH1
WNT7B DBH MXD4 ANTXR2 ARHGEF7 ZNF114 KDSR GCLM NFYA PCDHGB1 LEP EMX1 ADGRA2 DGKE PSMB2 SANBR ADAMTS15 SMYD5 ARK2C TMF1 SERTM1 DNAL1 NYAP2 PCDHGA8 LRRC4B
DPF1 ABCA3 YKT6 PABPC1L2A ADAM15 TOP6BL TCP10L GALNT16 BEND3 NBPF11 GIGYF1 CTNS TMEM45B SWAP70 OLFM1 PRR23A ACVR1B WSB1 OPA3 KIAA0513 CENPS-CORT GPN2 DGCR2 OLIG1 CEBPA
KCNA7 ESYT2 SIX3 NUP62 CDH1 TUBGCP4 GDF2 TMEM231 LLGL1 CA7 GNE RIMKLA LGALS9C GRK2 AKT3 USP47 PLEKHM2 RPL7L1 RBM8A ATCAY IDO1 NUAK1 ARPIN-AP3S2 SREK1IP1 DPP9
MXD1 MED29 PHOX2B VASN C2orf72 ADGRB1 TMEM164 MLEC GJB5 GMEB2 ZACN PTPRT KCTD5 SLC22A9 RFC2 PHF21B LIN28A FAHD1 JADE2 HELZ2 GNB5 CCDC93 BTBD7 TMEM185A ISLR2
CLCN6 SACK1H CARD11 FSCN1 SETD5 SGO1 CD82 LRRN4CL PGCKA1 LEMD2 TBC1D22A MAFK ARHGEF39 GNG4 WIPF2 TNFRSF1B TMBIM1 SHC3 PRRG2 SLC66A2 SNAP29 RECQL5 CANT1 SIGLEC11 NLRP12
RAB3B C3orf18 AP2B1 VIPR2 DIPK1B GSG1L MXD3 GEMIN7 IQCE OTUD5 NTM THEMIS2 LRRC58 NCKAP1L QRSL1 C10orf95 VPS37C WDR13 FOXL2 GTF2H4 ZNF514 CLYBL LEPROT LRRC46 ZNF445
INO80 PCDHGB3 TSPAN33 DSG3 IL17RA AKT2 LRRC56 CRYAA TECPR2 ISY1-RAB43 SIGMAR1 DDX52 SAMD4A NCDN CHRNA4 ITPRIPL2 NFATC2IP JMJD4 DNAL4 KREMEN1 LIMK1 RNPEPL1 SDC3 ATP7B GDF1
TSPOAP1 INIP SBNO1 DENND11 C2CD4A STAC3 CTDSPL PCDHGB6 BATF GRB2 LYPLA2 GTPBP1 DHDDS ZNHIT6 CMTM3 CLCN7 CCNQ IL6R MYO10 TMEM192 DSEL PCDHGA2 SORT1 TIPE1 FAT2
PRR18 SIAH3 CABP7 ANKRD33B DPYSL5 CTSB ARGFX GRIPAP1 RAP1GAP2 ZNF551 SIN3B GAGE1 THUMPD3 EMILIN1 FGB ABHD2 SRCIN1 PLA2G4D MYO7B PCDHGA10 NUTM2D XIAP STAC2 UQCC3 PCDHB9
MATN4 PHETA2 EPCIP KRTAP5-10 TEF TNK1 PDCD7 WNT3A NMT2 ILK PTPN1 COG5 PCLAF FMNL2 BMERB1 EN2 TNFRSF8 SPMAP2 NCOA7 HAUS7
